HIVEP3 (HIVEP zinc finger 3)
Homo sapiens, ChEA3, Enrichr query co-occurrence library

Content: the 300 genes that most often appear with the factor in gene lists submitted for enrichment analysis

Co-occurring genes (298):
PXDN, HHAT, BHLHE40, NAV2, DLEC1, EGR1, NCOA3, HOOK2, RORA, SERPINB8, THBS1, CACNA1A, DST, LRIG1, ETS1, RUNX1, DUSP4, ARID5B, CD44, PDE4B, TRAF3, CHD6, NCOR2, FOS, JUN,
DUSP6, KCNMA1, PTP4A3, PMEPA1, ZMIZ1, ZFHX3, SMIM29, FOXP1, DPYSL2, AURKB, NAV1, CDKN1A, PREX1, AUTS2, PDE4D, NFATC2, TIAM1, DUSP5, ATXN1, FRMD4A, MRTFA, FOSL2, EGR2, SGK1, KLF6,
TNFAIP3, CDK6, SYNE1, EPAS1, ANK1, MICAL2, HIVEP2, SMAD3, PLPPR3, NFIA, DDR2, DUSP12, CHST11, RAP1GAP2, PRDM1, CCND2, ZEB2, ATP2B4, SH3PXD2A, ABCA1, TRIB1, TNFRSF1B, BCL2, AHNAK, ATF3,
HOOK1, PLXNA2, ADAM19, PLPP3, SOCS3, TCF7L2, RERE, TNS3, NDRG1, BCL6, TRIO, CSF1, UBASH3B, CADM1, CAMK1D, FLNB, PIK3R1, XYLT1, NRP1, FN1, IGF1R, CELSR1, LPAR1, SORL1, ICAM1,
AFF3, PFKFB3, GAS7, EGR3, ST3GAL1, PTGS2, DDIT4, HDAC9, ZFP36L1, CELF2, GADD45B, MYO10, KDM6B, BTG2, SLC2A1, CRIM1, GSE1, ARL4C, NELL2, BACH2, NIBAN1, FGFR1, COL5A1, ECE1, PTPRE,
PLXND1, SYNPO, PLEC, LPP, ITPR1, CCND1, ENC1, ARHGAP26, KLF4, PHLDA1, KLF7, PRKCA, NR4A3, FYN, TRIB2, ARHGEF3, CREB5, MEF2C, RGS16, TGM2, TINAGL1, PKN1, SEMA7A, TNS1, MAF,
TRPS1, IER3, ANK3, JUNB, CXCL10, ID3, SLCO3A1, CASZ1, ZBTB20, GATD3, MYOF, JARID2, PBX1, KIF26B, IRS2, PRKCE, HIPK2, C1D, HDAC4, PALLD, ETV5, EPHB2, LIF, TNC, SMAD7,
PTPRF, MGLL, EMP1, ACTN1, CD83, NEDD9, VCAN, HEG1, TGFBR3, SLC7A5, ELMO1, SETBP1, MAN1C1, SPSB1, ID2, NR4A1, SULF2, ETV6, DNMT3A, RGS2, MTSS1, PRKCB, HBEGF, ERRFI1, CUX1,
MYC, SATB1, KIF21B, SDK1, RHOB, SVIL, RUNX2, KALRN, ABTB2, POLR1G, SAMD4A, DOCK4, CCN1, CACNA1C, ABR, ITM2C, GSN, KIAA1217, MAML3, SHANK2, NFIB, TNIK, NEDD4L, BCL11A, EPHA2,
CHD7, BASP1, TNFAIP2, MAST4, PTGER4, RUNX3, PCDH7, CXXC1, SPATA13, ITPKB, PTPRJ, SYNJ2, TGFBI, RPS6KA2, SIPA1L2, SERPINE1, CNTN1, FMNL2, SORCS2, TENM4, GLIS3, ABLIM1, EPHA4, MACF1, GBP2,
NFIX, SLC8A1, PRNP, MARCKSL1, SPRED2, ADGRG1, CTDSP2, TLE3, ALCAM, FNDC3B, PRKCSH, MELTF, TIMP2, PRDM16, GEM, DHRS3, PDPK1, GFOD1, LTBP1, FANCA, ADAM12, VIM, PDE4DIP, AGAP1, SORBS2,
NCAM1, EXT1, KLF9, MAFB, CYFIP2, CD82, COL4A2, KCTD12, PLK2, CAMTA1, RASA3, MYO1E, MYH9, EFNA5, PAG1, GDF15, DUSP10, SOX5, ITPR2, CCL2, RGL1, LOXL2, AKAP12
